embryonic/larval Malpighian tubule
Drosophila melanogaster, Alliance of Genome Resources curated wild-type expression

Malpighian tubule of the embryo/larva. The larval tubule is very similar to that of the adult, except that the initial segment of the anterior tubule is bigger in the larva.

Identifier: FBbt:00001896
Synonyms: larval Malpighian tubule
Parent terms: is a Malpighian tubule; part of larval excretory system
Child terms with annotated genes: embryonic/larval anterior Malpighian tubule (4); embryonic/larval Malpighian tubule segment (7); embryonic/larval specialized Malpighian tubule cell (14)

Genes expressed here (114):
- ase (asense): (embryonic stage 16, in situ reporter) PMID:8565819
- Atf3 (Activating transcription factor 3): (wandering third instar larval stage, in situ reporter) PMID:22851689
- ATP7 (ATP7): (third instar larval stage, in situ reporter) PMID:18321764
- Aven (Apoptosis and caspase activation inhibitor): (embryonic stage 16, RNA in situ) PMID:21368576
- blot (bloated tubules): (third instar larval stage, in situ reporter) PMID:10433833
- cad (caudal): (embryonic stage 14, immunohistochemistry) PMID:2878369
- CapaR (Capability receptor): (larval stage, microarray) PMID:22253819
- CASK (CASK): (embryonic stage 17, immunohistochemistry) PMID:11409895
- CG3829 (uncharacterized protein): (third instar - cleared gut stage, RNA in situ) PMID:21948708
- ClC-b (Chloride channel-b): (larval stage, in situ reporter) PMID:28579255
- crb (crumbs): (embryonic stage 16, immunohistochemistry) PMID:21172808; (embryonic stage 14, immunohistochemistry) PMID:21172808; 2 more
- ct (cut): (embryonic stage 16, immunohistochemistry) PMID:23821438; (embryonic stage 14, RNA in situ) PMID:22252491; 3 more
- CtBP (C-terminal Binding Protein): (embryonic stage 15, in situ reporter) PMID:24229645; (embryonic stage 16, in situ reporter) PMID:24229645; 2 more
- Cyp12a4 (Cytochrome P450 12a4): (third instar larval stage, RNA in situ) PMID:19289821
- Cyp12a5 (Cytochrome P450 12a5): (third instar larval stage, RNA in situ) PMID:19289821
- Cyp12d1-d (Cytochrome P450 12d1 distal): (third instar larval stage, RNA in situ) PMID:19289821
- Cyp12d1-p (Cytochrome P450 12d1 proximal): (third instar larval stage, RNA in situ) PMID:19289821
- Cyp28d1 (Cytochrome P450 28d1): (third instar larval stage, RNA in situ) PMID:19289821
- Cyp4e2 (Cytochrome P450 4e2): (third instar larval stage, RNA in situ) PMID:19289821
- Cyp4e3 (Cytochrome P450 4e3): (third instar larval stage, RNA in situ) PMID:19289821
- Cyp4p1 (Cytochrome P450 4p1): (third instar larval stage, RNA in situ) PMID:19289821
- Cyp4p3 (Cytochrome P450 4p3): (third instar larval stage, RNA in situ) PMID:19289821
- Cyp6a13 (Cytochrome P450 6a13): (third instar larval stage, RNA in situ) PMID:19289821
- Cyp6a17 (Cytochrome P450 6a17): (third instar larval stage, RNA in situ) PMID:20652954
- Cyp6a18 (Cytochrome P450 6a18): (embryonic stage 16, RNA in situ) PMID:19289821; (third instar larval stage, RNA in situ) PMID:19289821
- Cyp6a2 (Cytochrome P450 6a2): (third instar larval stage, RNA in situ) PMID:19289821
- Cyp6a23 (Cytochrome P450 6a23): (third instar larval stage, RNA in situ) PMID:19289821
- Cyp6a8 (Cytochrome P450 6a8): (embryonic stage 16, RNA in situ) PMID:19289821; (third instar larval stage, RNA in situ) PMID:19289821
- Cyp6g1 (Cytochrome P450 6g1): (third instar larval stage, RNA in situ) PMID:19289821; (third instar larval stage, in situ reporter) PMID:17179088; 2 more
- Cyp9b2 (Cytochrome P450 9b2): (third instar larval stage, RNA in situ) PMID:19289821
- Cyp9f2 (Cytochrome P450 9f2): (third instar larval stage, RNA in situ) PMID:19289821
- Dg (Dystroglycan): (embryonic stage 14, RNA in situ) PMID:15161095; (embryonic stage 13, RNA in situ) PMID:15161095; 3 more
- dia (diaphanous): (embryonic stage 16, RNA in situ) PMID:19531358; (embryonic stage 14, RNA in situ) PMID:19531358; 6 more
- dpy (dumpy): (third instar larval stage, RT-PCR) PMID:18725942
- drm (drumstick): (embryonic stage 11, RNA in situ) PMID:22252491; (embryonic stage 12, RNA in situ) PMID:22252491; 4 more
- exd (extradenticle): (embryonic stage 16, immunohistochemistry) PMID:23821438; (embryonic stage 14, immunohistochemistry) PMID:23821438; 2 more
- fkh (fork head): (embryonic stage 15, immunohistochemistry) PMID:21698206; (embryonic stage 13, immunohistochemistry) PMID:21698206; 1 more
- Gbp1 (Growth-blocking peptide 1): (larval stage, RT-PCR) PMID:26928023
- Gdap1 (Gdap1): (first instar larval stage, in situ reporter) PMID:25122658; (embryonic stage 17, in situ reporter) PMID:25122658
- Gdh (Glutamate dehydrogenase): (third instar larval stage, immunohistochemistry) PMID:24139688
- glob1 (globin 1): (third instar larval stage, immunohistochemistry) PMID:26426154
- GramD1B (GRAM domain containing 1B): (third instar larval stage, RT-PCR) PMID:28257485
- grim (grim): (embryonic stage 15, immunohistochemistry) PMID:21799264; (embryonic stage 16, immunohistochemistry) PMID:21799264; 7 more
- hid (head involution defective): (embryonic stage 17(i), immunohistochemistry) PMID:21799264; (embryonic stage 17(ii), immunohistochemistry) PMID:21799264; 7 more
- Hnf4 (Hepatocyte nuclear factor 4): (wandering third instar larval stage, immunohistochemistry) PMID:19254568
- Hr3 (Hormone receptor 3): (prepupal stage P1, immunohistochemistry) PMID:9165123; (late third instar larval stage, immunohistochemistry) PMID:9165123; 1 more
- Hr96 (Hormone receptor-like in 96): (late third instar larval stage, immunohistochemistry) PMID:16814731
- hth (homothorax): (embryonic stage 14, immunohistochemistry) PMID:23821438; (embryonic stage 16, immunohistochemistry) PMID:23821438; 2 more
- Kr-h1 (Kruppel homolog 1): (prepupal stage P1, northern) PMID:10772791
- Lamp1 (Lamp1): (wandering third instar larval stage, in situ reporter)
- lectin-37Da (lectin-37Da): (larval stage, RT-PCR) PMID:16475980
- lectin-37Db (lectin-37Db): (larval stage, RT-PCR) PMID:16475980
- Lgr3 (Leucine-rich repeat-containing G protein-coupled receptor 3): (wandering third instar larval stage, RT-PCR) PMID:25064813
- Lgr4 (Leucine-rich repeat-containing G protein-coupled receptor 4): (wandering third instar larval stage, RT-PCR) PMID:25064813
- lin-52 (lin-52): (third instar larval stage, RNA in situ) PMID:22178095
- lncRNA:Hsromega (Heat shock RNA omega): (larval stage, RNA in situ) PMID:21898761
- Lpin (Lipin): (third instar larval stage, RT-PCR) PMID:20977671; (third instar larval stage, western) PMID:20977671; 2 more
- Mco1 (Multicopper oxidase 1): (wandering third instar larval stage, immunohistochemistry) PMID:22847425
- mesh (mesh): (third instar larval stage, immunohistochemistry) PMID:22854041; (embryonic stage 16, immunohistochemistry) PMID:22854041
- mrn (marionette): (embryonic stage 15, RNA in situ) PMID:17986012; (embryonic stage 16, RNA in situ) PMID:17986012; 1 more
- mthl1 (methuselah-like 1): (embryonic stage 13, RNA in situ) PMID:22711569
- Muc11A (Mucin 11A): (third instar larval stage, RT-PCR) PMID:18725942
- Muc18B (Mucin 18B): (third instar larval stage, RT-PCR) PMID:18725942
- Mur18B (Mucin related 18B): (third instar larval stage, RT-PCR) PMID:18725942
- Mur29B (Mucin related 29B): (third instar larval stage, RT-PCR) PMID:18725942
- Mvl (Malvolio): (third instar larval stage, immunohistochemistry) PMID:16651563
- Myo61F (Myosin 61F): (wandering third instar larval stage, immunohistochemistry) PMID:17855510
- NAAT1 (Nutrient Amino Acid Transporter 1): (third instar larval stage, RNA in situ) PMID:18718864
- NaPi-T (Na[+]-dependent inorganic phosphate cotransporter): (embryonic stage 15, RNA in situ) PMID:18255354; (third instar larval stage, RNA in situ) PMID:20652954
- Nep2 (Neprilysin 2): (embryonic stage 17, RNA in situ) PMID:17157960
- ninaD (neither inactivation nor afterpotential D): (third instar - uncleared gut stage, RNA in situ) PMID:21948708; (wandering third instar larval stage, RNA in situ) PMID:21948708
- Oct-TyrR (Octopamine-Tyramine receptor): (third instar larval stage, RT-PCR) PMID:25743690
- Octbeta1R (Octopamine beta1 receptor): (third instar larval stage, in situ reporter) PMID:25743690
- Octbeta2R (Octopamine beta2 receptor): (third instar larval stage, RT-PCR) PMID:25743690
- Octbeta3R (Octopamine beta3 receptor): (third instar larval stage, in situ reporter) PMID:25743690; (third instar larval stage, RT-PCR) PMID:25743690
- odd (odd skipped): (embryonic stage 16, immunohistochemistry) PMID:10960790; (embryonic stage 14, immunohistochemistry) PMID:23821438; 1 more
- otk2 (off-track2): (embryonic stage 16, immunohistochemistry) PMID:25010066; (embryonic stage 17, immunohistochemistry) PMID:25010066; 2 more
- Pebp1 (Phosphatidylethanolamine-binding protein 1): (larval stage, western) PMID:19309003
- per (period): (larval stage, in situ reporter) PMID:10842219
- pes (peste): (wandering third instar larval stage, RNA in situ) PMID:21948708; (third instar - cleared gut stage, RNA in situ) PMID:21948708
- Pgant9 (Polypeptide N-Acetylgalactosaminyltransferase 9): (wandering third instar larval stage, RT-PCR) PMID:30158631
- PGRP-LF (Peptidoglycan recognition protein LF): (larval stage, immunohistochemistry) PMID:18474356
- pHCl-2 (pH-sensitive chloride channel 2): (third instar larval stage, in situ reporter) PMID:27172217
- Picot (picot): (embryonic stage 17, RNA in situ) PMID:18255354
- PolE1 (DNA polymerase epsilon subunit 1): (larval stage, RNA in situ) PMID:21898761
- PPP1R15 (Protein phosphatase 1 regulatory subunit 15): (late extended germ band stage, RNA in situ) PMID:23418347; (embryonic stage 11, RNA in situ) PMID:23418347; 4 more
- Prx2 (Peroxiredoxin 2): (third instar larval stage, RT-PCR) PMID:19720829
- Ptx1 (Ptx1): (embryonic stage 17, immunohistochemistry) PMID:9431811; (embryonic stage 16, immunohistochemistry) PMID:9431811; 14 more
- Pvf1 (PDGF- and VEGF-related factor 1): (embryonic stage, RNA in situ) PMID:16651377
- Rab11 (Rab11): (third instar larval stage, immunohistochemistry) PMID:19039786
- RFeSP (Rieske iron-sulfur protein): (third instar larval stage, RNA in situ) PMID:20652954
- sbr (small bristles): (third instar larval stage, immunohistochemistry) PMID:27389771
- SecCl (Secretory chloride channel): (third instar larval stage, in situ reporter) PMID:27172217
- sgg (shaggy): (embryonic stage 16, in situ reporter) PMID:32760087
- Sgs3 (Salivary gland secretion 3): (third instar larval stage, RT-PCR) PMID:18725942
- shd (shade): (third instar larval stage, RNA in situ) PMID:19289821
- Sik2 (Salt-inducible kinase 2): (third instar larval stage, RT-PCR) PMID:21127058
- smash (smallish): (embryonic stage 13, immunohistochemistry) PMID:29358210
- sob (sister of odd and bowl): (late embryonic stage, RNA in situ) PMID:8878683
- Sod1 (Superoxide dismutase 1): (larval stage, immunohistochemistry) PMID:15019982
- Ssk (Snakeskin): (embryonic stage, immunohistochemistry) PMID:22328496; (third instar larval stage, immunohistochemistry) PMID:22328496
- stac (staccato): (embryonic stage 17, in situ reporter) PMID:27323327; (embryonic stage 16, in situ reporter) PMID:27323327
- tim (timeless): (larval stage, in situ reporter) PMID:10842219
- tnc (tenectin): (third instar larval stage, RT-PCR) PMID:18725942
- Trpm (Transient receptor potential cation channel, subfamily M): (embryonic stage 17, RNA in situ) PMID:20463899; (embryonic stage 16, RNA in situ) PMID:20463899
- Tsp2A (Tetraspanin 2A): (first instar larval stage, immunohistochemistry) PMID:26848177
- TyrR (Tyramine receptor): (third instar larval stage, RT-PCR) PMID:25743690; (third instar larval stage, in situ reporter) PMID:25743690
- TyrRII (Tyramine receptor II): (third instar larval stage, RT-PCR) PMID:25743690
- veli (veli): (embryonic stage 15, immunohistochemistry) PMID:18177979
- vvl (ventral veins lacking): (larval stage, immunohistochemistry) PMID:20457811
- w (white): (larval stage, transcript expression) PMID:18310115
- wrapper (wrapper): (third instar larval stage, in situ reporter) PMID:29138279
- Zip71B (Zinc/iron regulated transporter-related protein 71B): (third instar larval stage, immunohistochemistry) PMID:28196538
- ZnT63C (Zinc transporter 63C): (third instar larval stage, immunohistochemistry) PMID:19325039

Further genes annotated to more specific terms (12):
Ac76E, Dad, Dh31-R, Dop2R, for, Ilp5, Kr, Lkr, TkR99D, tsh, Uro, Zip89B
